# MZP-61

Organism: Homo sapiens
Source: Probes & Drugs

Targets (5):
- BRD3 (bromodomain containing 3): cellular pActivity 6.8
- BRD4 (bromodomain containing 4): biochemical pActivity 5.92
- ELOB (elongin B): biochemical pActivity 6.28
- ELOC (elongin C): biochemical pActivity 6.28
- VHL (von Hippel-Lindau tumor suppressor): biochemical pActivity 6.28
